# sodium ion import across plasma membrane (GO:0098719)

Organism: Mus musculus
Source: miEAA, GO Annotations indirect mature

microRNAs (57):
- mmu-miR-664-3p
- mmu-miR-669a-5p
- mmu-miR-669p-5p
- mmu-miR-466l-5p
- mmu-miR-5104
- mmu-miR-467g
- mmu-miR-669f-5p
- mmu-miR-362-5p
- mmu-miR-2136
- mmu-miR-466n-3p
- mmu-miR-410-3p
- mmu-miR-9-5p
- mmu-miR-568
- mmu-miR-466a-3p
- mmu-miR-301b-3p
- mmu-miR-3071-5p
- mmu-miR-5116
- mmu-miR-181a-5p
- mmu-miR-340-5p
- mmu-miR-466o-3p
- mmu-miR-297b-3p
- mmu-miR-344d-3p
- mmu-miR-362-3p
- mmu-miR-218-5p
- mmu-miR-136-5p
- mmu-miR-297b-5p
- mmu-miR-466i-3p
- mmu-miR-3065-5p
- mmu-miR-15a-5p
- mmu-miR-297c-5p
- mmu-miR-466f-3p
- mmu-miR-466i-5p
- mmu-miR-297a-5p
- mmu-miR-466m-3p
- mmu-miR-188-5p
- mmu-miR-466e-3p
- mmu-miR-425-5p
- mmu-miR-466d-5p
- mmu-miR-764-5p
- mmu-miR-344e-3p
- mmu-miR-124-3p
- mmu-miR-1942
- mmu-miR-1192
- mmu-miR-324-3p
- mmu-miR-758-3p
- mmu-miR-19b-3p
- mmu-miR-669l-5p
- mmu-miR-26a-5p
- mmu-miR-466d-3p
- mmu-miR-669f-3p
- mmu-miR-703
- mmu-let-7b-5p
- mmu-miR-466k
- mmu-miR-495-3p
- mmu-miR-7b-5p
- mmu-miR-329-3p
- mmu-miR-669m-3p
